# Hemoglobin Lepore-beta-thalassemia major

Organism: Homo sapiens
Source: Orphanet rare diseases and associated genes

Associated genes (2):
- HBB (hemoglobin subunit beta): part of a fusion gene, PMID:18932069
- HBD (hemoglobin subunit delta): part of a fusion gene, PMID:18932069

Identifier: ORPHA:715140
Parent terms: is a Hemoglobin Lepore-beta-thalassemia syndrome
